# negative regulation of alpha-beta T cell activation

Organism: Gallus gallus
Source: Gene Ontology annotations
Aspect: biological process
Evidence codes: IBA biological aspect of ancestor

Any process that stops, prevents, or reduces the frequency, rate or extent of alpha-beta T cell activation.

Genes annotated directly (1):
- VSIR (V-set immunoregulatory receptor): involved in, IBA

Further genes annotated to more specific terms (14):
- RUNX3 (runt related transcription factor 3)
- ASCL2 (achaete-scute family bHLH transcription factor 2)
- RC3H1 (ring finger and CCCH-type domains 1)
- ZBTB7B (zinc finger and BTB domain containing 7B)
- TBX21 (T-box transcription factor 21)
- ARG2 (arginase 2)
- JAK3 (Janus kinase 3)
- IHH (indian hedgehog)
- GLI3 (GLI family zinc finger 3)
- ZC3H12A (zinc finger CCCH-type containing 12A)
- RC3H2 (ring finger and CCCH-type domains 2)
- LOXL3 (lysyl oxidase like 3)
- ANXA1 (annexin A1)
- LGALS3 (galectin 3)

Identifier: GO:0046636
Synonyms: down regulation of alpha-beta T cell activation; down-regulation of alpha-beta T cell activation; downregulation of alpha-beta T cell activation; negative regulation of alpha-beta T lymphocyte activation; negative regulation of alpha-beta T-cell activation; negative regulation of alpha-beta T-lymphocyte activation
Parent terms: is a regulation of alpha-beta T cell activation; is a negative regulation of T cell activation
Regulates: negatively regulates alpha-beta T cell activation
Child terms with annotated genes: negative regulation of alpha-beta T cell differentiation (12); negative regulation of alpha-beta T cell proliferation (2); negative regulation of NK T cell activation (2); negative regulation of CD4-positive, alpha-beta T cell activation (10); negative regulation of CD8-positive, alpha-beta T cell activation (1)
